Gene list: TET1-21490601-MESC-MOUSE
Species: Mus musculus (genes given as human orthologs)
Database: Harmonizome dataset ChEA Transcription Factor Binding Site Profiles
Study: PMID:21490601
Set type: transcription factor binding site profile
Association: gene-transcription factor binding site profile associations from low-throughput or high-throughput transcription factor functional studies
Measurement: association by data aggregation

Genes (1908):
AAAS, AACS, AAGAB, ABCA3, ABCC3, ABCC9, ABCE1, ABCF1, ABCG1, ABCG4, ABHD11, ABHD15, ABHD6, ABL1, ABTB1, ACAD11, ACAP3, ACER3, ACO1, ACOT7, ACP5, ACSL3, ACTL7B, ACTN2, ACTR3B,
ACVR1C, ACVR2B, ADAM10, ADAM11, ADAM15, ADAM19, ADAMTS1, ADAMTS14, ADCK2, ADD1, ADGRA2, ADGRE5, ADGRL1, ADNP, ADO, ADORA2B, ADPRS, ADRA1A, ADRA1D, AFF4, AGAP1, AGO1, AGTPBP1, AHDC1, AHNAK,
AIMP2, AJUBA, AK1, AK3, AK8, AKAIN1, AKAP1, AKIP1, AKR7A2, ALDH7A1, ALDOA, ALK, ALKBH2, ALKBH7, ALS2, ALS2CL, AMD1, AMD1P2, AMDHD1, AMN, AMOTL2, AMPH, AMZ2, ANAPC10, ANAPC2,
ANK2, ANKHD1, ANKLE1, ANKRD12, ANKRD13B, ANKRD28, ANKRD37, ANKRD6, ANKRD9, ANKS1B, ANLN, ANO2, ANO6, ANP32A, ANXA11, ANXA2, ANXA4, ANXA5, ANXA7, AP1S3, AP3B2, AP3S2, AP5S1, APBB1, APBB3,
APP, AQP2, AQP3, AQP6, ARFGEF3, ARFIP1, ARG2, ARHGAP1, ARHGAP12, ARHGAP31, ARHGAP42, ARHGAP44, ARHGEF16, ARHGEF19, ARHGEF25, ARHGEF5, ARHGEF7, ARL8A, ARRB1, ARSA, ARSI, ASAH1, ASB8, ASIC3, ASIC4,
ASPHD2, ASPNAT, ATAD2, ATF6, ATF7IP, ATG10, ATG4B, ATG5, ATIC, ATL2, ATP10D, ATP13A2, ATP1A1, ATP2A3, ATP6V0D1, ATP6V0E1, ATPAF1, ATR, ATRNL1, ATXN2, ATXN7L2, AUP1, AXL, AZIN1, B3GAT2,
B3GNT7, B4GALT3, BAG5, BANP, BAZ2A, BBIP1, BBS2, BBS5, BCAM, BCAN, BCL11A, BCL2L11, BCL7C, BCS1L, BDKRB2, BDNF, BHLHA9, BHLHE40, BIN1, BLMH, BLOC1S5, BLVRA, BMF, BMP1, BMP7,
BOLL, BOP1, BRDT, BRF1, BRI3, BRMS1L, BTBD18, BTBD9, BUB1B, C12orf43, C15orf61, C19orf44, C1orf115, C1orf146, C1orf159, C1QL4, C2CD2, C2CD3, C2CD4C, C2orf42, C2orf81, C3orf70, C4orf36, C4orf46, C5orf52,
C8orf58, CA4, CAB39L, CACNA1A, CACNB4, CACNG2, CAD, CADM1, CAGE1, CALCOCO1, CALM1, CALM2, CALR3, CAMK1D, CAMK2D, CAMK2N1, CAPN1, CAPN2, CARF, CARTPT, CAST, CASTOR1, CASZ1, CATSPER2, CAV2,
CAVIN1, CAVIN3, CBFA2T3, CBLL1, CBLN3, CBX4, CBX8, CC2D1B, CCBE1, CCDC126, CCDC134, CCDC142, CCDC157, CCDC184, CCDC185, CCDC38, CCDC57, CCDC91, CCDC92, CCN2, CCNK, CCNO, CCP110, CCPG1, CCSAP,
CCT7, CD160, CD164, CD24, CD248, CD302, CD47, CD55, CD63, CD82, CDAN1, CDC42SE1, CDC7, CDCA5, CDCA7L, CDCP1, CDH22, CDIPT, CDK11B, CDK20, CDK5R2, CDKL1, CDKL2, CDKN1A, CDKN2A,
CDKN2B, CEBPA, CECR2, CELSR2, CENPF, CENPP, CENPS, CENPU, CEP128, CEP170B, CEP76, CERS5, CERS6, CERT1, CFAP263, CFAP298, CFAP44, CFAP74, CFDP1, CHAF1B, CHD9, CHEK2, CHERP, CHGB, CHLSN,
CHN2, CHP1, CHPF2, CHRNB2, CHST10, CHST11, CHST14, CHST2, CHST3, CIAO1, CIART, CIMAP1B, CINP, CIPC, CISD1, CITED2, CLBA1, CLCN2, CLCN4, CLDN10, CLDN19, CLDN3, CLIP1, CLK3, CLMP,
CLTC, CLUH, CLVS1, CMIP, CNEP1R1, CNNM1, CNNM3, CNNM4, CNP, CNPPD1, CNRIP1, CNST, CNTNAP1, CNTNAP2, COA4, COA8, COCH, COL16A1, COL18A1, COL23A1, COL4A1, COL4A2, COL5A1, COL7A1, COMP,
COMT, CORO1C, CORO2A, COX15, COX6A2, CPAP, CPEB3, CPM, CPOX, CPSF1, CPSF3, CPSF4L, CPZ, CRAT, CREB3L1, CRHBP, CRIP2, CRMP1, CROCC, CRTAC1, CRTC3, CRYAB, CRYBA2, CSRP1, CTF1,
CTIF, CUL3, CUL7, CUTC, CUX1, CUX2, CXXC5, CYFIP2, CYGB, CYP26C1, CYP2S1, CYP2U1, CYTH3, DAB1, DAB2IP, DAP3, DAZL, DBN1, DBNDD2, DBNL, DCAF10, DCAF13, DCAF6, DDAH2, DDIAS,
DDN, DDX21, DDX28, DDX31, DDX51, DDX55, DEDD2, DEGS1, DENND1A, DENND2A, DENND2B, DENND6B, DEPDC1B, DFFB, DHH, DHRS7B, DHX34, DHX35, DIO3, DISP2, DIXDC1, DLAT, DLEC1, DLEU2, DLGAP4,
DLX1, DLX2, DMRT3, DNA2, DNAAF19, DNAI7, DNAJC14, DNAJC16, DNAJC25, DNAJC6, DNMT3A, DNMT3B, DOCK9, DONSON, DOP1A, DPEP3, DPH1, DRAXIN, DRD4, DRD5, DRGX, DSTYK, DTNBP1, DTWD1, DUOX2,
DUS2, DUSP15, DUSP18, DUSP7, DYM, DYNLL2, DZANK1, DZIP1, E2F7, EAPP, ECE1, ECE2, ECI1, EDNRB, EEF2K, EEFSEC, EFCAB14, EFCC1, EFHD2, EFNA1, EFNA2, EFNA4, EFNB3, EFTUD2, EGR3,
EGR4, EHD2, EIF2B1, EIF2B2, EIF2B3, EIF2B4, EIF3G, EIF4E, ELK4, ELMO2, ELMOD3, ELOVL6, ELOVL7, ELP1, EMC10, EMC3, EMID1, ENC1, ENDOG, ENO4, ENTREP3, ENY2, EOGT, EPB41, EPB41L1,
EPB41L4A, EPHA1, EPHA2, EPRS1, EPS15L1, ERBB2, ERBB3, ERC1, ERC2, ERCC5, ERG28, ESCO1, ESCO2, ESF1, ESPN, ESR2, ESRP2, ESYT1, ESYT2, ETFBKMT, ETFDH, ETFRF1, ETHE1, ETNK2, ETV6,
EVA1B, EVC, EXD1, EXD2, EXOC2, EXOC6B, EXOSC4, EXT2, EYA4, FAAH, FAAP100, FAAP20, FABP3, FADS2, FADS6, FAHD1, FAIM, FAM163B, FAM167A, FAM178B, FAM181B, FAM20B, FAM216A, FAM229A, FAM43A,
FAM53A, FAM78A, FAM81A, FAM89A, FAM91A1, FANCD2, FANCD2OS, FASTKD1, FBLIM1, FBLN2, FBXL15, FBXL16, FBXL22, FBXL3, FBXO10, FBXO2, FBXO44, FCHO2, FEM1B, FFAR3, FFAR4, FGD6, FGF3, FGF4, FGFR1,
FGR, FHDC1, FHL3, FIGLA, FITM2, FKBP6, FLAD1, FLCN, FLII, FLNC, FLT1, FLVCR2, FMNL2, FNBP1L, FNDC3B, FOSB, FOSL1, FOSL2, FOXH1, FOXJ3, FOXP4, FOXR1, FRAT1, FRMPD1, FST,
FUT4, FXYD5, FYRD1, FYTTD1, FZD9, G0S2, GAA, GAB1, GABRB3, GADD45G, GAK, GALNT16, GALNT17, GALNT2, GALNT6, GALT, GAR1, GARIN5A, GAS2L1, GCAT, GCNT2, GDF10, GDF15, GDI2, GDPD1,
GET1, GFRA2, GGACT, GIT2, GJB2, GJB3, GJB4, GJC1, GKAP1, GLDN, GLI3, GLP1R, GLT1D1, GLT8D1, GLUL, GLYR1, GMCL1, GMPR2, GNA15, GNAI3, GNAS, GNB1L, GNE, GNG4, GNL2,
GNPDA1, GOLGA7B, GORASP1, GP1BB, GPAT2, GPATCH11, GPC6, GPD2, GPHN, GPN3, GPR135, GPR146, GPR153, GPR160, GPR19, GPR35, GPR6, GPR83, GPRC5C, GRAMD1B, GRID2IP, GRIK2, GRIK5, GRK3, GRM4,
GSAP, GSC2, GSDMD, GSE1, GSR, GSS, GSTK1, GSTM4, GTF2H3, GTF2H5, GTF3C4, GUK1, H1-10, H6PD, HACD3, HAGH, HAND1, HAPLN4, HCFC1R1, HCK, HCN3, HCN4, HCRTR1, HDAC1, HDAC10,
HDAC7, HDC, HEATR5B, HECTD3, HELQ, HENMT1, HERPUD2, HEYL, HHAT, HIGD2A, HIPK2, HIPK3, HIVEP1, HIVEP2, HK1, HLA-A, HM13, HMGCLL1, HMX3, HNRNPF, HNRNPK, HNRNPLL, HNRNPUL2, HORMAD1, HOXA1,
HOXA3, HOXC13, HOXD11, HPS3, HPS6, HR, HRAS, HSCB, HSF1, HSPA12B, HSPB2, HSPB8, HSPB9, HTR1B, HTR1F, HTR5A, HTRA2, HTRA4, HTT, HUS1, HYI, ICAM1, ICOSLG, IFFO2, IFRD2,
IFT122, IFT25, IGFBP6, IGSF9, IKZF4, IL17RC, IL17RD, IL1R1, IL27RA, INA, INAVA, INKA2, INSR, INTS1, INTS3, INTS4, IPMK, IPO4, IQCH, IQCK, IQSEC3, IRAK3, IRF1, IRF2, IRF9,
IRX3, ISCU, ISLR2, ITGB1BP1, ITGB3, ITPKA, ITPRID2, ITPRIPL2, JAG2, JAK1, JPH4, JTB, JUN, JUP, KANSL3, KAT14, KATNAL1, KAZALD1, KBTBD7, KCNA5, KCNB1, KCNE3, KCNG1, KCNH1, KCNIP2,
KCNIP3, KCNJ4, KCNK1, KCNMA1, KCNN2, KCNQ2, KCNQ3, KCNQ4, KCNT1, KCNT2, KCNV2, KCP, KCTD1, KCTD11, KCTD17, KDELR3, KDM5B, KDM6B, KHK, KHNYN, KIAA0040, KIAA0319L, KIAA0513, KIAA0586, KIF12,
KIF17, KIF21A, KIF23, KIF9, KIFC3, KIRREL1, KIRREL2, KLC1, KLC2, KLF10, KLF14, KLF3, KLF5, KLHDC7A, KLHDC7B, KLHL14, KLHL18, KLHL21, KLHL23, KLHL36, KLHL40, KLHL42, KLHL5, KLRG2, KNOP1,
KPNA6, KPNB1, KRAS, KREMEN2, KRT18, KRT75, LACTB, LAD1, LAMB2, LAMC3, LAMP5, LARP6, LAT, LATS2, LAYN, LBR, LDB1, LEP, LEPR, LETM2, LGI3, LGR6, LHCGR, LHFPL4, LHX1,
LHX2, LHX5, LIMK2, LINGO3, LIPT2, LMNA, LMNB1, LMO2, LMO4, LNPEP, LNPK, LNX2, LOC100505767, LOC100652824, LOC101928991, LOXL2, LPIN1, LPIN2, LRFN4, LRP1, LRP12, LRP3, LRPPRC, LRRC20, LRRC3,
LRRC42, LRRC43, LRRC4B, LRRC56, LRRC71, LRRC8C, LRRC8D, LRRFIP1, LRRN4, LRWD1, LSM10, LSM7, LTA4H, LTBP1, LUZP1, LVRN, LY6H, LYPD3, LYPD6, LYPD6B, LZTS2, MAB21L2, MACF1, MACROH2A2, MADD,
MAF1, MAFA, MAFB, MAFF, MAGI1, MAGI2, MALL, MAML3, MAN1B1, MAN1C1, MAN2B2, MAP3K6, MAP4K2, MAPK4, MAPK9, MAPRE2, MAPRE3, MARCHF5, MARVELD2, MATN4, MAX, MBD1, MBD4, MBLAC2, MBP,
MCC, MCPH1, MCUR1, MDFI, MDK, MEAF6, MECR, MED19, MED23, MED26, MEF2A, MEF2D, MEIOB, MEIS2, MEIS3, MERTK, MESP2, METAP1D, METTL1, MEX3A, MEX3B, MFN1, MFSD11, MGAT4B, MGLL,
MIA2, MIB2, MICU1, MIEN1, MIGA2, MIMS1, MINDY2, MINK1, MIOX, MIPEP, MIR128-2, MIR26B, MIR449C, MIR7-2, MIR762, MITF, MIXL1, MKS1, MLLT11, MLST8, MME, MMP15, MMP2, MMP23B, MOB4,
MORN1, MOV10L1, MPP2, MPPED2, MPZL1, MRPL12, MRPL2, MRPL4, MRPL57, MRPS15, MRPS18C, MRPS23, MRPS31, MSANTD3, MST1R, MTAP, MTCL3, MTHFD1, MTRES1, MTSS1, MTUS1, MTX1, MXI1, MYADML2, MYCBP,
MYCBPAP, MYL6B, MYO1B, MYO1C, MYRIP, N4BP1, N4BP3, NAAA, NAB2, NAGK, NAGS, NANS, NAPRT, NAT9, NATD1, NAXE, NCAM1, NCDN, NCEH1, NCOA5, NDC1, NDN, NDRG3, NDUFAF5, NDUFC2,
NECAB1, NECAP2, NECTIN2, NEDD8, NEFH, NEFM, NEK2, NES, NEUROG1, NF1, NFAT5, NFATC2, NFE2L1, NFIL3, NFIX, NGB, NHERF1, NHLRC1, NHLRC3, NID2, NIN, NINJ1, NKAIN3, NKAIN4, NKD2,
NKX2-1, NLGN2, NME1, NMT2, NOC4L, NOCT, NOL4L, NOL8, NOLC1, NOP16, NOTCH1, NOTCH2, NOTCH4, NOVA2, NOXA1, NPEPL1, NPHS2, NPNT, NPPB, NPW, NR2C2, NR4A3, NR5A2, NRARP, NRBP1,
NRCAM, NRG2, NRGN, NRM, NSMCE4A, NT5C2, NTSR1, NUDCD1, NUDT19, NUMA1, NUP50, NUP54, NUP85, NUTF2, NVL, NXN, NXNL1, NYNRIN, OAT, ODAD1, ODAD4, ODF2, OGA, OGFOD2, OGFR,
OPHN1, OPLAH, OR10S1, OR2C1, ORAI1, ORC1, OSBPL1A, OSBPL2, OSER1, OSR2, OSTM1, OTUD1, OTUD3, OTUD4, P2RX4, P3H3, PA2G4, PACC1, PACS1, PAICS, PAIP1, PAK6, PALM3, PANX1, PAQR7,
PARM1, PARN, PARVB, PAXBP1, PBK, PC, PCCA, PCDH1, PCDH12, PCDHAC1, PCLO, PCMT1, PCSK7, PCSK9, PDE1B, PDE4DIP, PDE5A, PDE8A, PDE9A, PDGFB, PDGFRA, PDIA3, PDIA5, PDIK1L, PDLIM4,
PDZD8, PDZRN3, PEDS1, PELP1, PET117, PEX13, PFKFB3, PFN3, PGAP4, PGF, PGM2L1, PHACTR3, PHACTR4, PHAX, PHETA1, PHF19, PHF23, PHF24, PHLDA2, PHLDB1, PHLDB3, PHYH, PI4KA, PIERCE1, PIEZO1,
PIGB, PIGC, PIGP, PIGZ, PIK3C2B, PIK3CD, PIK3R1, PIM3, PIP4K2C, PIPOX, PITX3, PIWIL1, PKLR, PKP1, PKP3, PLA2G15, PLCL1, PLEC, PLEKHA1, PLEKHF1, PLEKHG3, PLEKHG4, PLEKHH1, PLEKHM3, PLPBP,
PLPP6, PLPP7, PLTP, PLVAP, PLXNB1, PLXNB2, PLXND1, PMS2, PNMA1, PNMA8B, PNMT, PODN, POFUT2, POFUT3, POFUT4, POLH, POLK, POLR1D, POLR3F, POLR3G, POLR3GL, POPDC1, PPARGC1B, PPAT, PPCS,
PPFIA1, PPFIBP1, PPM1H, PPM1N, PPME1, PPP1R12B, PPP1R16B, PPP1R1B, PPP1R3C, PPP1R3E, PPP1R9B, PPP2CB, PPP3CB, PPRC1, PRADC1, PRAG1, PRCP, PRDM1, PRDM4, PRDM6, PRDX1, PRELID3A, PREP, PRICKLE1, PRICKLE2,
PRIMA1, PRKAB1, PRKAB2, PRKCZ, PRLHR, PRMT7, PRMT8, PRODH, PROSER1, PROX1, PRPF3, PRPF38A, PRR5, PRSS38, PSAP, PSIP1, PSMA5, PSMB11, PSMB8, PSMB9, PSMD13, PSMD3, PSMG2, PTDSS2, PTGIR,
PTPA, PTPN13, PTPN14, PTPN3, PTPN9, PTPRB, PTPRG, PTPRJ, PTPRU, PTTG1, PTTG1IP, PURA, PUS10, PUS7, PUSL1, PVR, PXK, PXYLP1, PYGL, PYGO2, QPCT, R3HDML, RAB2A, RAB33B, RAB34,
RAB36, RAB37, RAB39A, RAB3GAP2, RAB5A, RAC3, RAD18, RAI1, RALB, RALGAPB, RALGPS2, RAMP1, RANBP17, RANBP3L, RAP1GAP, RAP1GAP2, RAPGEF3, RARA, RARG, RASA2, RASAL2, RASGEF1A, RASGRP2, RAX, RBAK,
RBM42, RBM45, RBM6, RBPJL, RC3H1, RCAN1, RCBTB1, RCHY1, RCOR1, REEP1, REEP2, RELA, RER1, RETREG1, RETREG2, RETREG3, RETSAT, REXO4, RGCC, RGL2, RGL3, RGS20, RGS8, RHEBL1, RHO,
RHOBTB1, RHOQ, RHOT1, RHOV, RIMBP2, RIMKLB, RIN1, RINT1, RIOK1, RIPK3, RIPPLY3, RMI1, RND2, RNF149, RNF180, RNF182, RNF185, RNF186, RNF187, RNF2, RNF214, RNF38, RNF39, RNF8, RNFT2,
RNMT, RO60, ROBO1, RPA1, RPH3A, RPP25, RPTOR, RPUSD2, RRAGC, RRAS2, RRBP1, RREB1, RRM1, RRP1, RRP1B, RRS1, RSAD1, RSBN1, RTKN, RTN4, RUNDC3B, RUNX1T1, RUSC1, RUSC2, RWDD1,
RYR2, S100A6, S100PBP, S1PR2, SAFB, SAFB2, SAMD4A, SAPCD1, SBF2, SCAMP1, SCD, SCG3, SCN5A, SCN8A, SCO2, SCRN1, SCUBE1, SDAD1, SDC1, SDC3, SDC4, SDCCAG8, SDF2L1, SDHD, SEC24A,
SEC24D, SEC61A2, SEH1L, SELENOV, SEMA4C, SEMA5B, SEMA6A, SEMA7A, SERAC1, SERGEF, SERPINE1, SERPINH1, SERTM1, SET, SETD2, SETD3, SETD7, SETDB2, SF3A1, SFI1, SGPL1, SGPP2, SGSM2, SGSM3, SH3BP5,
SH3RF3, SHANK2, SHANK3, SHARPIN, SHFL, SHISA5, SHISAL2A, SHOC2, SHQ1, SHROOM3, SIDT2, SIK3, SIPA1L1, SIRT3, SIRT6, SKA3, SKAP2, SKOR1, SLC12A5, SLC12A6, SLC12A9, SLC18A2, SLC22A4, SLC25A16, SLC25A31,
SLC25A32, SLC26A5, SLC26A6, SLC27A2, SLC29A2, SLC30A1, SLC30A10, SLC30A3, SLC35A4, SLC35C1, SLC35D1, SLC35F2, SLC35F3, SLC35G2, SLC38A10, SLC38A12, SLC38A6, SLC43A1, SLC44A2, SLC45A3, SLC49A4, SLC4A11, SLC60A1, SLC60A2, SLC66A1,
SLC6A17, SLC6A7, SLC6A9, SLC75A1, SLC7A10, SLC7A6OS, SLC8A2, SLC9A1, SLCO5A1, SLITRK5, SMAD1, SMAD4, SMAD6, SMAD7, SMAD9, SMARCA2, SMARCD3, SMARCE1, SMC4, SMCR8, SMG8, SMIM1, SMO, SMOX, SMURF2,
SMYD4, SMYD5, SNAP29, SNAPC4, SNHG11, SNTB1, SNX17, SNX18, SNX8, SOCS2, SOCS3, SOD2, SORCS2, SOWAHB, SOWAHC, SOX2, SOX21, SOX8, SPACA1, SPACA9, SPATA13, SPCS1, SPEG, SPEM2, SPESP1,
SPHK1, SPHK2, SPICE1, SPINT1, SPPL2A, SPPL2B, SPRING1, SPRY1, SPRY4, SPRYD3, SPSB1, SPTAN1, SPTB, SRD5A3, SRP9, SRRM4, SRSF2, SRXN1, SSBP2, SSBP3, SSH1, SSH2, SSNA1, ST3GAL4, ST3GAL5,
ST3GAL6, ST6GAL1, STAC2, STAM2, STAT1, STAT3, STEAP1, STK24, STK25, STK33, STK38, STK39, STMN3, STON1, STOX1, STRA8, STX11, STX12, STX16, STX18, SUCLA2, SUFU, SUGCT, SULT4A1, SUPT16H,
SUPT3H, SUSD6, SVOP, SYCE1, SYCP1, SYF2, SYNE2, SYNPO, SYT13, SYT14, SYT7, TACO1, TACR2, TAF6L, TAFA4, TAL2, TALDO1, TAMM41, TAOK1, TAP1, TBC1D12, TBC1D14, TBC1D5, TBC1D9, TBCD,
TBK1, TBKBP1, TBL2, TBR1, TBX21, TBXA2R, TBXT, TCAP, TCERG1L, TDRD12, TEAD4, TECPR1, TECPR2, TEF, TESK1, TEX12, TFAP2A, TFAP2C, TFB2M, TFDP2, TFEB, TFG, TGFB1, TGFB1I1, TGIF1,
TGIF2, TGM1, THADA, THAP4, THAP6, THBS3, THOC1, THOC6, THPO, THRAP3, THY1, TIMM8B, TIMM9, TIMP2, TINAGL1, TIRAP, TLR5, TM9SF2, TMC5, TMC6, TMCC1, TMCC2, TMCC3, TMEM119, TMEM121B,
TMEM125, TMEM127, TMEM131L, TMEM132A, TMEM147, TMEM150A, TMEM167B, TMEM175, TMEM178A, TMEM179, TMEM229B, TMEM233, TMEM25, TMEM267, TMEM42, TMEM52, TMEM74B, TMEM9B, TMF1, TMIE, TMOD2, TMOD3, TMPRSS2, TMTC1, TMUB1,
TMX2, TNFAIP8, TNFRSF1A, TNXB, TONSL, TOP1MT, TOP3A, TP53BP1, TP53BP2, TP73, TPD52, TPD52L2, TPM1, TPP2, TPPP, TPPP3, TPRN, TRABD2B, TRAPPC9, TRERF1, TREX1, TRIM25, TRIM62, TRIM9, TRIP4,
TRIP6, TRMT5, TRMT61A, TRPC3, TRPC6, TRPM3, TRPM4, TSC22D1, TSC22D4, TSEN15, TSFM, TSGA10, TSKU, TSPAN33, TSPAN9, TSPYL1, TSSK3, TTC21A, TTC24, TTC3, TTC7A, TTC9, TTC9C, TTLL5, TUBA1A,
TUBA8, TUBB2B, TUBG1, TUBGCP3, TUBGCP4, TUG1, TULP1, TUT4, TUT7, TXN, TXNDC11, TXNRD2, U2SURP, UBA5, UBAC1, UBE2D1, UBE2G1, UBE2QL1, UBE2R2, UBE2T, UBE2Z, UBN1, UBN2, UBR2, UCHL5,
UCP1, UEVLD, UGDH, ULK2, UNC5A, UQCRC1, URGCP, USB1, USP12, USP18, USP22, USP31, USP43, UST, UTP14C, VAMP4, VAMP8, VANGL1, VAPA, VARS1, VASP, VAT1, VCPIP1, VCPKMT, VEZT,
VGLL3, VILL, VPS28, VPS72, VSIR, VTI1B, VWA2, WDR12, WDR4, WDR41, WDR45B, WDR47, WDR54, WDR90, WFDC2, WIPF2, WSCD1, WSCD2, WT1, XKR4, XKR7, XPO5, XPOT, XRN1, XTBD1,
XYLB, YARS1, YIF1A, YKT6, YPEL2, YPEL5, YWHAG, ZBTB1, ZBTB25, ZBTB7B, ZC2HC1C, ZC3H7A, ZCCHC13, ZCCHC7, ZDHHC2, ZDHHC21, ZFAND3, ZFHX3, ZFP28, ZFP36, ZFP62, ZFP82, ZFP90, ZFPL1, ZFTA,
ZFYVE1, ZFYVE28, ZIC2, ZMIZ1, ZMYND12, ZMYND19, ZNF12, ZNF142, ZNF23, ZNF24, ZNF25, ZNF267, ZNF319, ZNF335, ZNF398, ZNF408, ZNF436, ZNF467, ZNF521, ZNF560, ZNF575, ZNF609, ZNF623, ZNF646, ZNF664,
ZNF668, ZNF688, ZNF726, ZNF750, ZNF777, ZNF790, ZNRF4, ZSCAN29
